LZTS3 (Homo sapiens): relations recorded in curated interaction databases

LZTS3 interacts with BTBD1 (BioGRID) [PMID 33961781]; CCDC6 (IntAct/BioGRID) [PMID 28514442, 33961781]; CDK5RAP2 (IntAct) [PMID 35709258]; CEP128 (IntAct/BioGRID) [PMID 26638075]; CEP135 (IntAct/BioGRID) [PMID 26638075]; DCAF7 (BioGRID) [PMID 33961781]; DYRK1A (IntAct/BioGRID) [PMID 26949739, 30773093, 33961781]; DYRK1B (IntAct/BioGRID) [PMID 23602568, 33961781]; ESR2 (IntAct) [PMID 25604459]; FGF11 (BioGRID) [PMID 28027390]; H2AC11 (BioGRID) [PMID 33961781]; H2AC13 (BioGRID) [PMID 33961781]; H2AC15 (BioGRID) [PMID 33961781]; H2AC16 (BioGRID) [PMID 33961781]; H2AC17 (BioGRID) [PMID 33961781]; H2AX (BioGRID) [PMID 33961781]; H2BC26 (BioGRID) [PMID 33961781]; H2BC5 (BioGRID) [PMID 33961781]; LZTS2 (BioGRID) [PMID 33961781]; NINL (IntAct/BioGRID) [PMID 26638075]; ODF2 (IntAct) [PMID 35709258]; PRNP (BioGRID) [PMID 36543142]; RNF31 (BioGRID) [PMID 27545878]; SHANK3 (IntAct/BioGRID) [PMID 21653829]; SIPA1L1 (BioGRID) [PMID 33961781].
LZTS3 interacts with SIPA1L2 (BioGRID) [PMID 33961781]; SIPA1L3 (BioGRID) [PMID 33961781]; TNIP2 (BioGRID) [PMID 27609421]; USP7 (BioGRID) [PMID 33961781]; WWOX (BioGRID) [PMID 24550385]; WWP2 (BioGRID) [PMID 33961781]; ZRANB1 (BioGRID) [PMID 35944360].